Relations of Homo sapiens F2RL1 in curated interaction databases, through Pathway Commons

F2RL1 interacts with ABCC8 (IntAct/BioGRID) [PMID 28298427]; ABHD14A (IntAct/BioGRID) [PMID 28298427]; ADCY2 (IntAct/BioGRID) [PMID 28298427]; AQP3 (BioGRID) [PMID 33961781]; ARL6IP1 (IntAct/BioGRID) [PMID 28298427]; ARL6IP6 (BioGRID) [PMID 33961781]; ARMC6 (BioGRID) [PMID 33961781]; ASPH (BioGRID) [PMID 33961781]; ATL2 (BioGRID) [PMID 33961781]; ATP12A (BioGRID) [PMID 33961781]; ATP13A3 (BioGRID) [PMID 33961781]; ATP1A3 (BioGRID) [PMID 33961781]; ATP1B3 (BioGRID) [PMID 33961781]; ATP2A2 (IntAct/BioGRID) [PMID 28298427]; ATP2A3 (BioGRID) [PMID 33961781]; ATP2B1 (IntAct/BioGRID) [PMID 28298427]; ATP2C1 (IntAct/BioGRID) [PMID 28298427]; ATP5F1A (BioGRID) [PMID 33961781]; ATP5F1B (BioGRID) [PMID 33961781]; ATP5F1C (BioGRID) [PMID 33961781]; ATP5MG (BioGRID) [PMID 33961781]; ATP5PB (BioGRID) [PMID 33961781]; ATP5PF (BioGRID) [PMID 33961781]; AUP1 (BioGRID) [PMID 33961781]; B4GALT3 (BioGRID) [PMID 33961781].
F2RL1 interacts with B4GAT1 (BioGRID) [PMID 33961781]; BIRC5 (BioGRID) [PMID 20826780]; BRAT1 (BioGRID) [PMID 33961781]; BSG (IntAct/BioGRID) [PMID 28298427]; BTAF1 (BioGRID) [PMID 33961781]; C19orf25 (IntAct/BioGRID) [PMID 28514442]; CANX (IntAct/BioGRID) [PMID 28298427]; CAPN1 (HPRD) [PMID 10978167]; CAPN2 (HPRD) [PMID 10978167]; CAPNS1 (IntAct/BioGRID) [PMID 28298427]; CBL (IntAct/HPRD) [PMID 15708858]; CD63 (IntAct/BioGRID) [PMID 28298427]; CD81 (IntAct/BioGRID) [PMID 28298427]; CIP2A (BioGRID) [PMID 33961781]; CLPTM1 (IntAct/BioGRID) [PMID 28298427]; CNN3 (IntAct/BioGRID) [PMID 28298427]; COG4 (BioGRID) [PMID 33961781]; COPS5 (IntAct/BioGRID/HPRD) [PMID 16410250]; COQ8B (BioGRID) [PMID 33961781]; CRLS1 (IntAct/BioGRID) [PMID 28298427]; CTNNA1 (IntAct/BioGRID) [PMID 28298427]; CTSG (HPRD) [PMID 10978167]; CUX1 (BioGRID) [PMID 33961781]; CXCR4 (BioGRID) [PMID 33961781]; CYP2S1 (BioGRID) [PMID 33961781].
F2RL1 interacts with DDX39A (BioGRID) [PMID 32393512]; DNMT3L (BioGRID) [PMID 24952347]; DYM (BioGRID) [PMID 33961781]; ECSIT (BioGRID) [PMID 33961781]; ELANE (HPRD) [PMID 10978167]; ERGIC3 (IntAct/BioGRID) [PMID 28298427]; F2 (HPRD) [PMID 10978167]; F3 (IntAct/DIP) [PMID 16959886]; FAM241B (BioGRID) [PMID 33961781]; FANCD2 (BioGRID) [PMID 33961781]; FANCI (BioGRID) [PMID 33961781]; FASTKD1 (BioGRID) [PMID 33961781]; FIRRM (BioGRID) [PMID 33961781]; GBF1 (BioGRID) [PMID 33961781]; GCN1 (BioGRID) [PMID 33961781]; GEMIN4 (BioGRID) [PMID 26186194, 33961781]; GEMIN6 (BioGRID) [PMID 26186194]; GJB6 (IntAct/BioGRID) [PMID 28298427]; GJC2 (IntAct/BioGRID) [PMID 28298427]; GOLGA5 (BioGRID) [PMID 33961781]; GPR182 (BioGRID) [PMID 33961781]; GPRASP1 (HPRD) [PMID 15452121]; HEATR1 (BioGRID) [PMID 33961781]; HERPUD1 (IntAct/BioGRID) [PMID 28298427]; HLA-E (IntAct/BioGRID) [PMID 28298427].
F2RL1 interacts with HMOX2 (IntAct/BioGRID) [PMID 28298427]; HOOK2 (BioGRID) [PMID 33961781]; HSDL2 (IntAct/BioGRID) [PMID 28514442, 33961781]; HSPA1A (BioGRID) [PMID 28298427]; HSPA1B (IntAct/BioGRID) [PMID 28298427]; HSPA7 (BioGRID) [PMID 28298427]; ICAM2 (IntAct/BioGRID) [PMID 28298427]; IFITM3 (BioGRID) [PMID 33961781]; INTS1 (BioGRID) [PMID 33961781]; INTS12 (IntAct/BioGRID) [PMID 28514442, 33961781]; IPO11 (BioGRID) [PMID 33961781]; IPO13 (BioGRID) [PMID 33961781]; IPO8 (BioGRID) [PMID 33961781]; KDELR1 (IntAct/BioGRID) [PMID 28298427]; KIAA2013 (BioGRID) [PMID 33961781]; KLC1 (IntAct/BioGRID) [PMID 28298427]; LMNA (BioGRID) [PMID 24623722, 33961781]; LYN (BioGRID) [PMID 33961781]; MFSD10 (IntAct/BioGRID) [PMID 28298427]; MFSD4A (BioGRID) [PMID 33961781]; MON2 (BioGRID) [PMID 33961781]; MORN4 (IntAct/BioGRID) [PMID 28298427]; MOV10 (BioGRID) [PMID 22658674]; MT-ATP8 (BioGRID) [PMID 33961781]; NAT14 (IntAct/BioGRID) [PMID 28298427].
F2RL1 interacts with NBPF15 (IntAct/BioGRID) [PMID 28298427]; NCLN (BioGRID) [PMID 33961781]; NOMO1 (BioGRID) [PMID 33961781]; OGFOD3 (BioGRID) [PMID 33961781]; OSTC (IntAct/BioGRID) [PMID 28298427]; OXA1L (BioGRID) [PMID 33961781]; P4HTM (IntAct/BioGRID) [PMID 28298427]; PDS5A (BioGRID) [PMID 33961781]; PEX19 (BioGRID) [PMID 33961781]; PHLDA1 (IntAct/BioGRID) [PMID 28298427]; PI4KA (BioGRID) [PMID 33961781]; PIGU (IntAct/BioGRID) [PMID 28298427]; PLG (HPRD) [PMID 12604689]; PPM1J (IntAct/BioGRID) [PMID 28298427]; PRNP (IntAct/BioGRID) [PMID 28298427]; PRRT2 (IntAct/BioGRID) [PMID 28298427]; PRTN3 (HPRD) [PMID 10978167]; PSMC3 (IntAct/BioGRID) [PMID 28298427]; PTDSS2 (IntAct/BioGRID) [PMID 28298427, 33961781]; QSER1 (IntAct/BioGRID) [PMID 28298427]; R3HDM1 (IntAct/BioGRID) [PMID 28298427]; RAMP3 (BioGRID) [PMID 33961781]; RGR (IntAct/BioGRID) [PMID 28298427]; RHOT2 (BioGRID) [PMID 33961781]; RIF1 (BioGRID) [PMID 33961781].
F2RL1 interacts with RINT1 (BioGRID) [PMID 26186194, 33961781]; RTN1 (IntAct/BioGRID) [PMID 28298427]; RTN4 (IntAct/BioGRID) [PMID 28298427]; RUSF1 (BioGRID) [PMID 33961781]; SCN1B (IntAct/BioGRID) [PMID 28298427]; SDHD (IntAct/BioGRID) [PMID 28298427]; SGCA (BioGRID) [PMID 33961781]; SLC12A5 (IntAct/BioGRID) [PMID 28298427]; SLC18B1 (IntAct/BioGRID) [PMID 28298427]; SLC1A4 (IntAct/BioGRID) [PMID 28298427]; SLC30A9 (BioGRID) [PMID 33961781]; SLC31A2 (IntAct/BioGRID) [PMID 28298427]; SLC32A1 (IntAct/BioGRID) [PMID 28298427]; SLC35A1 (IntAct/BioGRID) [PMID 28298427]; SLC39A13 (IntAct/BioGRID) [PMID 28298427]; SLC39A6 (BioGRID) [PMID 33961781]; SLC43A2 (IntAct/BioGRID) [PMID 28298427]; SLC4A2 (BioGRID) [PMID 33961781]; SLMAP (IntAct/BioGRID) [PMID 26186194, 28514442, 33961781]; SRC (BioGRID) [PMID 33961781]; ST14 (HPRD) [PMID 10831593]; STOM (BioGRID) [PMID 33961781]; SYNGR2 (IntAct/BioGRID) [PMID 28298427]; SYNJ2BP (BioGRID) [PMID 33961781]; TAP1 (BioGRID) [PMID 33961781].
F2RL1 interacts with TBC1D15 (BioGRID) [PMID 33961781]; TBC1D9B (BioGRID) [PMID 33961781]; TELO2 (BioGRID) [PMID 33961781]; TEX2 (BioGRID) [PMID 33961781]; THADA (BioGRID) [PMID 33961781]; TLR4 (IntAct) [PMID 18622013]; TMBIM1 (IntAct/BioGRID) [PMID 28298427]; TMCO1 (BioGRID) [PMID 33961781]; TMED1 (IntAct/BioGRID) [PMID 28298427]; TMED10 (IntAct) [PMID 21219331]; TMED2 (IntAct) [PMID 17693410, 21219331]; TMED4 (BioGRID) [PMID 33961781]; TMEM161A (IntAct/BioGRID) [PMID 28298427]; TMEM62 (IntAct/BioGRID) [PMID 28298427]; TMEM63B (BioGRID) [PMID 33961781]; TMEM70 (BioGRID) [PMID 33961781]; TMX2 (IntAct/BioGRID) [PMID 28298427]; TNPO2 (BioGRID) [PMID 33961781]; TNPO3 (BioGRID) [PMID 33961781]; TSPAN17 (BioGRID) [PMID 33961781]; TSPAN3 (BioGRID) [PMID 33961781]; TTI1 (BioGRID) [PMID 33961781]; TYW1 (BioGRID) [PMID 33961781]; UCK2 (BioGRID) [PMID 33961781]; UNC93B1 (BioGRID) [PMID 33961781].
F2RL1 interacts with WFS1 (IntAct/BioGRID) [PMID 28298427]; XPO4 (BioGRID) [PMID 33961781]; XPO5 (BioGRID) [PMID 33961781]; YES1 (BioGRID) [PMID 33961781]; YIPF1 (IntAct/BioGRID) [PMID 28298427]; YIPF3 (BioGRID) [PMID 33961781]; YIPF6 (IntAct/BioGRID) [PMID 28298427]; ZDHHC17 (BioGRID) [PMID 33961781]; ZW10 (BioGRID) [PMID 26186194, 33961781].